# diacylglycerol biosynthetic process

Organism: Aspergillus nidulans FGSC A4
Source: Gene Ontology annotations
Aspect: biological process
Evidence codes: IEA electronic annotation

The chemical reactions and pathways resulting in the formation of diacylglycerol, a glyceride in which any two of the R groups (positions not specified) are acyl groups while the remaining R group can be either H or an alkyl group.

Genes annotated directly (1):
- ANIA_00802 (phosphatidate phosphatase PAH1): involved in, IEA

Identifier: GO:0006651
Synonyms: diacylglycerol anabolism; diacylglycerol biosynthesis; diacylglycerol formation; diacylglycerol synthesis; diglyceride biosynthesis
Parent terms: is a diacylglycerol metabolic process; is a acylglycerol biosynthetic process
